# Pou3f2 (POU domain, class 3, transcription factor 2)

Organism: Mus musculus
Source: ChIP-Atlas target genes
Method: ChIP-seq peaks within 1 kb of the transcription start site, averaged over public experiments; at most 1,000 genes are listed

Genes ranked by mean peak score (1000):
Coro1b, Zfp384, Garin5a, Emc10, Ell, Cntn1, Blcap, Phlpp1, Vamp1, Kdm2b, Gnb1l, Wwtr1, Rnf169, Polr2a, Fam219a, Dnai1, Crlf2, Clstn2, Slc67a2, Prkrip1, Rras2, Purb, Tet2, Entpd1, Fez1,
Tef, Diaph1, Actn4, Fbxo47, Pde4b, Pdzrn4, Dlx1, Pank4, Uba1, Ercc2, Mphosph6, Ahcy, Fzd8, Basp1, Gabarapl2, Pou2f1, Tmprss7, Tut1, Gria2, Arpc5, Fnbp4, Tle4, Cp, Clcn3, Cbfa2t3,
Rras, Trim2, Tyw2, Ephb4, Oasl1, Esrra, Pfn4, Zcwpw1, Mepce, Kdm4a, Slc9a6, Tmc3, Fyco1, Anks1b, Sntb2, Sema3a, Ecpas, Katnbl1, Aarsd1, Hcn4, Steep1, Map7d2, Zfp428, Raver1, Stmn2,
Akap19, Klhl5, Clasp2, Dusp6, Neurog1, Pax2, Bend3, Atad1, Gal3st1, Zfp287, Spag9, Gtpbp1, Jag2, Thra, Gadd45g, Stk33, Col25a1, Arhgap21, Asmt, Armh4, Dynlt5, Creb3l1, Etv5, Lpar4, Plppr2,
Prpf4, Cdc26, Gxylt1, Shb, Cadm1, Prrc2a, Mtmr11, Opn3, Tmcc1, Abcb8, Prickle2, Fgd4, Utp14b, Acsl3, Kash5, Ptprj, Map4k4, Sspn, Pipox, Sephs1, Arhgap32, Rnf2, Ptprg, Arrdc4, H4f16,
Egln2, Dpf1, Bahcc1, Rbm46, Ptov1, Snrpn, Zfp385a, Hormad2, Atg4c, Lrrtm3, Itgb8, Srrm4, Plcxd3, Rnf220, Zfp759, Rabgap1l, Nop14, Grk4, Wwc2, Phf21b, Nudt3, Hdac9, Adnp, Srm, Sall4,
Phc2, Akap6, Amt, Stpg2, Dhx32, Dll1, Apc, Pop7, Rgs13, Aipl1, Cryzl2, Cwf19l2, Rnase1, Smim18, Gpr88, Nhsl1, Pogz, Nhlh1, Cdsn, Zc3h12c, Fmn2, Zfp160, Lmo1, Gphn, Usp22,
Raf1, Rbm4b, Tspan13, Lgr4, Spmip8, Tirap, Ints13, Fgfr1op2, Tmem219, Cyth1, Eapp, Sfi1, Oacyl, Tmem208, Fbxl9, Ppp2r3d, Pkm, Dyrk3, Cdh20, Gadd45a, Tax1bp3, Emc6, Ccdc177, Ca11, Sugp2,
Armc6, Kmt2a, Sptbn1, Hsp90ab1, Rsl24d1, Scml4, Thap2, Wdr43, Gas1, Lpar5, Myt1l, Ankrd6, Rab5if, Osbpl7, Dynlt1b, Arhgap28, Pax6, Pou6f1, Abr, Or8u9, Ints6l, Cbx8, Lsm6, Zfp64, Ruvbl2,
Gys1, Ank2, Map2, Mex3a, Tln1, Sall3, Creb3, Krt24, Tfap2a, Lrrtm1, Spop, Bhlhe40, Myh13, Per2, Tmem259, Tmem39b, Dnai3, Kcnd3, Traf7, Tex14, Tia1, Lingo4, Tmem39a, Plekhg2, Slc25a12,
Zfp317, Iqsec1, Lcorl, Nfkbiz, Nrf1, Sirt6, Pak4, Mtch2, Ankrd24, Dll3, Sh3glb2, Scd2, Tpp1, Knl1, LOC666331, Poldip3, Zfp946, Rgma, Tmem198b, Mapk1, Dnajc14, Mnt, Celf6, Fam193a, Ermn,
Prr15l, Anapc15, Dclk1, Apela, Yju2b, Hjurp, A730008H23Rik, Tti2, Jund, Gcnt2, Prom1, Ints6, Sinhcaf, Rps14, Lipg, Kcnab3, Mageh1, Stat3, Btbd8, Sel1l, Jam2, Metap1, Alpl, Gm3667, Mfsd1,
Larp4, Thbs2, Calr4, Mad2l1, Hes5, Pknox1, Nphp4, Kcnab2, Zfp781b, Gm3055, Atp6v0c, Esrrg, Sucnr1, Hs6st2, Trp53rka, Clec18a, Gm5165, Dpysl2, Lrif1, Tmem250, Rimbp2, Pwp1, Spred2, Runx1t1, Elmo1,
Csrnp3, Zfp960, Asb1, Ttc32, Magi1, Ndufaf6, Mpv17l2, Zeb2, Pim2, Cdh10, Zfp710, Rgs9, Txndc12, Btf3l4, Sf3a2, Plekhj1, Itsn1, Cryzl1, Pcdhb11, Dgat2, Myo10, Gpm6a, Prdm10, Ubr4, Slco1a6,
Bnip3, Pou4f3, Soat1, Htr2b, Lix1, Syn2, Ppm1e, Mxd4, Zfp354b, Adgra2, Plcb4, Gabpb2, Ehd4, Agrn, Vmn2r4, Mmp17, Mchr1, H2ac19, H2ac18, Rps3, Gpr19, Limk2, Washc2, Rab29, Kdm3a,
Phb1, Ube3c, Pura, Myl6, Prcp, Ndst4, Riok3, Unc79, Cables2, Atp1b2, Rarb, Mrtfb, Slc19a3, Nt5c3, Mib1, Cdh6, Rrp1, Arid5b, Alg8, Sema4b, Atxn7l1, Mat2b, Pgk1, Hsd17b7, Gm38396,
Gm10778, Trak1, Snrnp70, Alkbh8, Mlst8, Ranbp3, Slco5a1, Dync1i2, Mrpl24, Slc25a18, Cfap418, Tspan14, Rps29, Chd7, Maf, Il17rd, Fam98a, Pabpc5, Hacl2, Ift57, Sybu, Ldb1, Fah, Pax7, Utp6,
Smu1, Mtrf1l, Tubd1, Rps6kb1, Faap24, Rcan1, Zfp386, Aknad1, Rufy3, Dazap2, Epc1, Timm10, Mcrs1, Leng9, Upf1, Trim71, Gramd2b, Cd2bp2, Arid1a, Psma2, Mrpl32, Pofut2, Lrp10, Rpia, Rhobtb3,
1700113H08Rik, Zfp408, Zscan26, Trib3, Usp54, Prodh2, Tmem100, Gap43, Sdhaf4, Cxcl14, Fam76a, Gm13285, H4c11, Fundc1, Ash2l, Atmin, Masp1, Golga4, Pgm1, Npcd, Cbx6, Zfp933, Pou3f2, Cpeb3, Hsf2,
Hes6, Gpr139, Rplp1, Rpl34-ps1, Rpl34, Hivep1, Hip1, Prickle1, Angpt1, Tcf7l2, Mtcl3, Commd3, Pafah1b3, Smim43, Ccdc107, Zfp964, Katna1, Hmgb3, Ap5s1, Commd4, Klf3, Dbp, Kcnt2, Eya1, Nbr1,
Kif20a, Brd8, Brca1, Saa3, Mettl26, Zfp97, Fstl5, Jag1, Dpysl4, Slc12a2, Wasf1, Slc1a2, Tfdp2, Fkbp5, Csde1, Ing5, Pcgf5, Mmp24, Nufip2, Wdr20, Ngdn, Phc1, Map2k7, Ccdc28b, Ninj2,
Rab22a, Phox2b, Birc6, Pkmyt1, Gpr3, Zfpm1, Homer2, Frat1, Zscan22, Lrrc56, Fezf2, Tnrc6b, Atf7ip, Zfp696, Cmklr2, Asic5, Tll2, Prrx1, Itgbl1, Tpmt, Kdm1b, Os9, Tyw1, Sbds, Zfyve26,
Rad51b, H2bc6, Notch1, Lgals8, Natd1, Rpp14, Htd2, Oard1, Nfya, Mgat4c, Cnpy1, Slit2, Plrg1, Otor, Slc7a14, Ghitm, 1700008O03Rik, Mrpl11, Ipcef1, Samd12, Kcnip4, Gm13287, Ednrb, Tex21, Mynn,
Dad1, Abhd4, Gm51425, G2e3, Celsr2, Ube2s, Zbed4, Rfx4, Fbxw7, Itgav, Kat6b, Map7, Myl12b, Cox20, Zfp607b, Ndufs8, Mtf2, Lonp1, Catsperd, Tnfaip8, Rpl3, Crebzf, Plcd3, A2m, Tcta,
Rhoa, Rab14, Snx16, St7, Snap25, Crb1, Sod2, Hsp90aa1, Gm4791, Tmem117, Tlx3, Psmg1, Pnpla6, Chmp7, Akip1, Gm13290, Gm13289, Mttp, Gm10406, Rfx1, Triobp, Sash1, Sap18b, Sap18, Pbx2,
Osbpl2, Cep41, Fzr1, Prmt5, Pbld2, Hnrnph3, Hnrnpa2b1, Cops3, Cbx3, Capza2, Tcte3, Prkcb, Dynlt2a2, Ermardl1, Dynlt2a3, Tsga10, Ssbp2, Chst10, Rilpl2, Armc5, Stxbp3, Rad23b, Nup50, Mrpl45, Med26,
Fanci, Tcf12, Liph, Il4ra, Chd9, Slc39a3, Zfp120, Zfp263, Tulp3, Amz2, Zdhhc20, Pals1, Pkd1, Ppdpf, Vps26a, Or5m11, Smarca2, Slain2, Ripor3, Immt, Cfap58, Vmn1r222, Marf1, Pou4f1, H3f3b,
Gid8, Dido1, Krtap4-1, Zfp532, Zfhx2, Dnaaf9, Tpst2, Psd3, Neil1, Usp38, Megf8, Marcks, Foxred2, Ntmt1, Cntn6, Slc18a1, Atp6v1b2, Sfrp2, Mcub, Cenpb, Cabyr, Prkacb, Otulin, Mfge8, Ctnnbl1,
Filip1, Chmp5, Bag1, Tubg1, Retreg3, Prex1, Radil, Zfp566, Timm21, Fbxo15, Wipi2, Gm13288, Astn1, Rock1, Rnf168, Lax1, Ifna9, Atp2a2, Senp8, Myo9a, Ybx3, Zhx3, Nppa, Dhx40, Map9,
Bcl2l12, Tdrd7, R3hdm1, Krt81, Nin, Tmem123, Spink1, Riok2, Gm2237, Egr2, Smug1, Hepacam2, Gtf2a1, Ext2, Anxa5, 1810062G17Rik, Usp28, Ccdc171, Zswim1, Tox4, Shprh, Rab2b, Gm2a, Gdpgp1, Cib1,
Pcdh15, Specc1, Phactr1, Gpr155, Prkab2, Coq3, Ocel1, Snrpc, Eif4g3, Pitpnb, Rassf1, Pafah1b2, Mid1, Kifap3, Alkbh5, Nup107, Tbrg4, Ppp4r4, Mapk8, Ing1, Napepld, Krt222, Insm1, Gm3752, Thsd4,
Dhx35, Etv1, Sp8, Paqr3, Neurog2, Nudt1, Ehmt1, Evi5l, Zfp811, Zfp746, Sh2b3, Lap3, Usp12, Trappc2l, Spsb1, Sh3gl1, Galns, Unc5d, Ppp2r3a, Mocs2, Rtkn2, Nrxn1, Irx2, Mecom, Gm6712,
Dact3, Vps11, Nampt, Fmnl3, Ep400, Syngr1, Selenot, Rxrg, Ccdc14, Tmem266, Smarca4, Prox2, H3c6, Prdx6, Ap2s1, Tnfaip3, Frmd6, Ilf3, Wipi1, Mrpl17, Ifi202b, Atp8b5, Tmem41b, Rnf141, Nedd9,
Limch1, Gm13275, Clpx, Tmem119, Bco1, Sox4, Pgrmc2, Lsm14b, Fhip2a, Cntn4, Cdca7, Syt17, Rbmx2, Il17d, Ebf1, Usp53, Ndufa5, Hras, Dynlrb1, Asb15, Abcf3, Tle3, Syne1, H2bc4, H2ac6,
Trdn, Lefty1, Copz1, Abhd17a, Sp110, Fam117a, Cnot10, Zfp664, Naca, Micu1, Ccdc92, Trhr, Slc9a9, Mcts1, Fgl2, Prdm5, Ywhaz, Wdr11, Pomp, Clmb, C2cd5, Rhpn2, Impdh2, Dennd2c, Atl2,
Tmem60, Tbc1d10b, Phtf2, Mylpf, Heatr5b, Gpatch11, Dctpp1, Arhgap12, Acsl1, Unk, Phf12, Ippk, Vgll3, Usp25, Mcm10, Parp6, Ripply1, Asb7, Ikbip, Apaf1, Tbl2, Sec23a, Rnf187, Wdr18, Rgs7bp,
Get1, Smarca5, Rdm1, Rassf3, Gng3, Bscl2, Xpo5, Snai3, Polh, Kctd18, Grb2, Nrarp, Cand1, Safb2, Safb, Vps35l, Hnrnpc, Atg4d, Impact, Ifnz, Gnal, Eif2b2, Afg3l2, Tmem170b, Limk1,
Dipk1a, Zfp944, Zfp758, Zfp207, Naa35, 4930583I09Rik, Hddc3, Cibar2, Pbx4, Nqo2, Cox7a2l, Mrpl49, Fau, Fancc, H2ac25, Ppp1cb, Kctd9, Kcnj10, Cdca2, Fzd5, Uba3, Fnbp1, Bltp2, Rell1, Ascl1,
Arln, Larp1b, Ccdc88a, Atp6v1g1, H2ac20, Utp18, Srd5a1, Rps3a1, Rab27b, Nsun2, Mbtd1, Mapk8ip1, Qtman, Gm13272, Zfp217, Uqcc2, Chrna5, Cacnb4, Abhd11, Map3k12, Il18, Bco2, Zbtb14, Rcan2, Sapcd2,
Kremen1, Khdrbs1, Sesn3, Pabpc1, Lpar1, Sh3bp4, Abhd18, Zfp639, Bche, Ralgps2, Nsrp1, Specc1l, Psmd8, Sema6d, Tmem209, Ssmem1, Cstad, Clec16a, Rif1, Trim24, Crebrf, Slc25a25, Rpap2, Prpsap2, Zfp93
